complement receptor activity
Gallus gallus, Gene Ontology annotations

Combining with any component or product of the complement cascade and transmitting the signal from one side of the membrane to the other to initiate a change in cell activity.

Identifier: GO:0004875
Parent terms: is a transmembrane signaling receptor activity; is a immune receptor activity
Child terms with annotated genes: complement component C3a receptor activity (1); complement component C5a receptor activity (1)
Aspect: molecular function
Evidence codes: IBA biological aspect of ancestor; IEA electronic annotation

Genes annotated directly (2):
- C5AR1 (complement C5a receptor 1): enables, IEA
- C3AR1 (complement C3a receptor 1): enables, IEA

Genes annotated directly: enables, IBA (4):
LOC415616, LOC427665, CMKLR1, A0A8V0XCU2
